Disease: colon carcinoma
Species: Drosophila melanogaster
Database: Alliance of Genome Resources disease annotations
Description: A colon cancer that has material basis in abnormally proliferating cells derives from epithelial cells.
Identifier: DOID:1520
Synonyms: carcinoma of colon; colonic carcinoma
Parent terms: is a colon cancer; is a carcinoma
Child terms with annotated genes: colon adenocarcinoma (60)
Evidence codes: IEA electronic annotation

Associated genes (21):
- Adhr (Adh-related): implicated via orthology, IEA based on HPGD (Hsa)
- Axn (Axin): marker via orthology, IEA based on AXIN2 (Hsa)
- Calr (Calreticulin): implicated via orthology, IEA based on CALR (Hsa)
- CG18814 (uncharacterized protein): implicated via orthology, IEA based on HPGD (Hsa)
- CG4842 (uncharacterized protein): implicated via orthology, IEA based on HPGD (Hsa)
- Crk (Crk oncogene): marker via orthology, IEA based on CRKL (Hsa)
- Ephrin (ephrin): implicated via orthology, IEA based on EFNB2 (Hsa)
- Fbp2 (Fat body protein 2): implicated via orthology, IEA based on HPGD (Hsa)
- fkh (fork head): marker via orthology, IEA based on FOXA1 (Hsa)
- Lerp (lysosomal enzyme receptor protein): marker via orthology, IEA based on IGF2R (Hsa)
- Oatp33Ea (Organic anion transporting polypeptide 33Ea): marker via orthology, IEA based on SLCO1B3 (Hsa)
- Oatp58Da (Organic anion transporting polypeptide 58Da): marker via orthology, IEA based on SLCO1B3 (Hsa)
- Oatp58Db (Organic anion transporting polypeptide 58Db): marker via orthology, IEA based on SLCO1B3 (Hsa)
- Oatp58Dc (Organic anion transporting polypeptide 58Dc): marker via orthology, IEA based on SLCO1B3 (Hsa)
- Pdh (Photoreceptor dehydrogenase): implicated via orthology, IEA based on HPGD (Hsa)
- Raf (Raf oncogene): implicated via orthology, IEA based on BRAF (Hsa)
- RpL40 (Ribosomal protein L40): marker via orthology, IEA based on UBA52 (Hsa)
- Src42A (Src oncogene at 42A): marker via orthology, IEA based on SRC (Hsa)
- Toll-9 (Toll-9): marker via orthology, IEA based on TLR3 (Hsa)
- trr (trithorax-related): marker via orthology, IEA based on KMT2D (Hsa)
- Ts (Thymidylate synthase): implicated via orthology, IEA based on TYMS (Hsa)

Further genes annotated to more specific terms (58):
Daxx Cyp12b2 Utx Cyp49a1 GstT3 Dsp1 Cyp12c1 Apc CAH7 Tet agt CAH16 Cyp12d1-p GstT4 arm kay GstO3 GstT2 Cyp301a1 SMC2 lz Apc2 Cyp12d1-d CAH5 eEF2
Cyp12a5 Myd88 FeCH Rac1 puml CAH4 GATAd se Pfas Fur2 Mi-2 Nos Pi3K21B Cyp12e1 srp rl hop CAH6 hyd hep GstT1 Cyp12a4 GstO2 RunxA RNaseX25
B52 Stat92E Pvr RunxB CAH9 AnxB11 Rac2 GstO1
